GO0070531 brca1 a complex
Homo sapiens, miEAA, miRWalk GO mature

microRNAs (18):
- hsa-miR-107
- hsa-miR-124-3p
- hsa-miR-146a-5p
- hsa-miR-15a-5p
- hsa-miR-16-5p
- hsa-miR-181a-5p
- hsa-miR-186-5p
- hsa-miR-192-5p
- hsa-miR-193b-3p
- hsa-miR-21-5p
- hsa-miR-212-3p
- hsa-miR-215-5p
- hsa-miR-24-3p
- hsa-miR-26b-5p
- hsa-miR-335-5p
- hsa-miR-484
- hsa-miR-92a-3p
- hsa-miR-99b-3p
